Organism: Candida albicans SC5314
Source: Gene Ontology annotations
Aspect: cellular component
Evidence codes: IBA biological aspect of ancestor

Genes annotated directly (1):
- CAALFM_C407210WA (uncharacterized protein): part of, IBA

GO term: SAS acetyltransferase complex
A protein complex that possesses histone acetyltransferase activity and links histone acetylation to the assembly of transcriptionally silent chromatin. In vitro, the complex acetylates lysine 16 of histone H4 and lysine 14 of histone H3, although the latter may not be relevant in vivo. The complex contains a catalytic subunit and at least two other subunits; in Saccharomyces, the catalytic subunit is Sas2p and additional subunits are Sas4p and Sas5p.
Identifier: GO:0033255
Synonyms: SAS-I complex
Parent terms: is a piccolo histone acetyltransferase complex
